MHC class II protein complex binding
Homo sapiens, Harmonizome dataset GO Molecular Function Annotations 2023

Interacting selectively and non-covalently with the class II major histocompatibility complex. (Gene Ontology, GO_0023026)

Link: http://amigo.geneontology.org/amigo/term/GO:0023026
Set type: molecular function
Association: gene-molecular function associations from curated gene annotations
Measurement: association by literature curation

Genes (26):
HSPA8, HLA-DOA, CD74, PKM, HSP90AB1, HSP90AA1, HLA-DQB2, GNAO1, HLA-DRB1, HLA-DRB3, HLA-DRB5, HLA-DQA1, HLA-DOB, HLA-DRA, B2M, HLA-DMB, CD4, HLA-DMA, HLA-DRB4, ANXA11, YWHAE, HLA-DQA2, HLA-DPA1, ATP1B1, CD81,
MS4A1
